Organism: Mus musculus
Source: singleCellBase
Tissue: Melanoma

Markers, PMID 31685822 (3):
Dct, Mitf, Pmel

Markers, PMID 31685822 (3):
S100b, Sox10, Mcam

Cell type: Tumor cells, Melanoma
Subtypes: Melanocytes; Melanoma
Papers: A novel Mouse model demonstrates that oncogenic melanocyte stem cells engender melanoma resembling Human disease
